Organism: Xenopus laevis
Source: Gene Ontology annotations
Aspect: molecular function
Evidence codes: IEA electronic annotation; ISS sequence or structural similarity

Genes annotated directly (3):
- cacybp.L (calcyclin binding protein L homeolog): enables, IEA
- cacybp.S (calcyclin binding protein S homeolog): enables, IEA
- fgf1.L (fibroblast growth factor 1 L homeolog): enables, ISS

GO term: S100 protein binding
Binding to a S100 protein. S100 is a small calcium and zinc binding protein produced in astrocytes that is implicated in Alzheimer's disease, Down Syndrome and ALS.
Identifier: GO:0044548
Synonyms: S100 binding
Parent terms: is a protein binding
